# GO0015833 peptide transport

Organism: Homo sapiens
Source: miEAA, miRWalk GO mature

microRNAs (5):
hsa-miR-124-3p hsa-miR-210-3p hsa-miR-26a-5p hsa-miR-335-5p hsa-miR-346
